Organism: Caenorhabditis elegans
Source: Alliance of Genome Resources disease annotations
Evidence codes: IEA electronic annotation

Associated genes (5):
- myo-1 (Myosin-1): implicated via orthology, IEA based on MYH3 (Hsa)
- myo-2 (Myosin-2): implicated via orthology, IEA based on MYH3 (Hsa)
- myo-5 (MYOsin heavy chain structural genes): implicated via orthology, IEA based on MYH3 (Hsa)
- unc-54 (Myosin-4): implicated via orthology, IEA based on MYH3 (Hsa)
- myo-3 (Myosin-3): implicated via orthology, IEA based on MYH3 (Hsa)

Disease: contractures, pterygia, and spondylocarpotarsal fusion syndrome 1A
A contractures, pterygia, and spondylocarpotarsal fusion syndrome that is characterized by contractures of proximal and distal joints, pterygia involving the neck, axillae, elbows, and/or knees, as well as variable vertebral, carpal, and tarsal fusions and short stature and that has material_basis_in heterozygous mutation in the MYH3 gene on chromosome 17p13.
Identifier: DOID:0081321
Synonyms: autosomal dominant multiple pterygium syndrome; contractures, pterygia, and variable skeletal fusions syndrome 1A; CPSFS1A; CPSKF1A
Parent terms: is a autosomal dominant disease; is a contractures, pterygia, and spondylocarpotarsal fusion syndrome
